Set: D458
Species: Homo sapiens
Database: Enrichr library DepMap CRISPR GeneDependency CellLines 2023
Set type: genes whose CRISPR knockout reduces the fitness of a cancer cell line
Resource: https://depmap.org/

Genes (559):
ASB16 HSPA14 OR2C3 TRMT6 NASP CARM1 ZSWIM7 H3-4 HSD17B10 MTMR4 THAP5 UMPS MDM2 TOR1AIP2 FAM222B NDUFA8 MRPS25 MBTPS2 LGALS9 MRPL50 RFK RMI2 NEUROD1 TFB1M DHODH
MRPL18 LIN37 GLRX3 ZNF622 TAFAZZIN TCERG1 UBE2Z LLPH COX6C UBR5 IER3IP1 MIX23 QRSL1 CNOT2 KCND3 VAT1 DMAC1 CSH2 COG7 MRPL3 CDS2 RNF168 SLC16A5 OR2T2 ICE2
OST4 COIL XRCC1 MYBL2 TAF5L FAAP20 HUS1 BDH2 GRSF1 GART PRUNE1 SDHAF2 MEN1 SCNM1 TMX2 MUS81 RILPL2 ADAT3 FH PTBP1 RARS2 MRPS26 IGF1R TMEM53 MRE11
PTP4A2 C17orf58 LRRC37A3 C19orf25 PNISR ZNF143 CENPP AASDHPPT AIFM1 CEP135 METTL1 CDK6 COQ2 C5orf34 BOD1L1 LENG1 MAFG TMSB10 PTMS EMC1 CDIN1 LARS2 ATIC ZNF217 UNC45A
H2AC7 MRPL48 DPY30 PIN4 CACYBP TADA3 NSMCE2 HSD17B12 MRPL44 OR51I2 CYB561D1 PTAR1 GOLGA8R NSUN4 VPS45 MAP4 MICOS13 TM2D3 RPUSD4 MTERF3 EEF1AKMT3 BCOR KIAA2013 EMC6 RCC1L
SPICE1 TROAP HK2 STAG2 NPM3 PRRC2A TRNAU1AP C1QBP SIGLEC11 CNN2 TADA2B CYB5R4 MAP3K11 UQCRB NCDN HEATR3 UBE3D THOC6 REV3L RND2 H1-4 GTPBP10 OXSM SSBP3 DCPS
TADA1 TEN1 NUP42 SDHA SLC16A1 EFR3A EEFSEC CAPRIN1 UBE2V1 DLGAP5 CCNF CNOT7 MAPRE1 CARS2 BRD7 RRAGC RNF126 PHC2 LCMT1 NDE1 COA5 IMPDH2 RFWD3 CIT NDUFB6
SSH2 TCEA1 RPRD1B MUC20 AKIRIN1 PPCDC MEAF6 ADAMTSL5 COX4I1 TEDC1 MTRF1L MLX H4C1 DROSHA YTHDF2 CMC1 MRPL2 RNF40 HIKESHI LRRC37B ERLEC1 MCMBP SLC25A26 PET117 SPMAP1
REXO2 HAPLN2 BET1 E2F3 CNOT9 PCM1 TSLIG3B PPP6R3 MRPL46 FAAP24 COX5B PRAMEF18 ZNF593 WARS2 KRTAP4-3 BTAF1 NUP188 TOX4 KLF16 PTP4A1 PRORP NXT1 MBTD1 MTRFR SLC2A1
SVBP CPD TMEM240 CEP55 H2AC8 STRIP1 SSX5 NFKBIE SLC30A9 RBM10 MBD3 TTC14 CCDC144A EDC4 NDUFA13 GCN1 PROB1 CCNC GOT2 HEMK2 EIF4EBP1 BAG6 YJEFN3 MRPS18C CCND3
UNC50 SUZ12 MRPL47 RAB6A PGP LSM12 PCED1B NDUFAF3 SCO2 DCAF4 INHBE TK1 ABHD11 WBP1L NMNAT1 PEF1 TTLL5 VPS52 PYM1 MICOS10 EP300 CA5A AARS2 TACC3 CEP131
CCSAP MED7 C9orf78 TRUB2 CRYGD LIMD2 TWF1 FPGS ARRDC1 RBM33 SSBP1 SETD5 ICMT CNPY2 TMEM127 NR2C2AP TNPO1 PPM1D TBC1D31 RMND5A WRAP73 DNLZ C4orf46 MALSU1 GLRX5
NME2 UBE2S ENPP7 COX11 GATAD2A DOT1L MRPL16 RBSN ATP1B3 MRPL19 ZBTB7A ADSS2 ZNF511 FANCF DRG1 POU2F1 FURIN ATP5MGL MTF1 SPMIP6 MAFF OTUD5 PHF12 IPPK MAPKAP1
TAF6L CDK8 SERF2 PPP6C TKT NOA1 STUB1 RFC1 GTPBP8 ERAL1 SLC4A7 CIP2A DLST MRPL9 RNASEH2C SCYL1 RASA4 MED10 ATP5MG DDX28 PNKP MAF1 MED15 SMG8 SAFB
LENG8 GOLGA6B MAD1L1 LIN28B GET4 MRPL23 KIF14 NDUFS2 PDPR FDX1 PTCD1 CEP295 AP1G1 INTS13 NAA35 MARCHF6 DPH1 ZBTB18 POC1A PARL TXNRD1 XRCC2 MRPS27 PROCA1 BLTP2
COASY POLE3 UCHL5 NCKAP1 CUEDC1 TDP2 RANBP1 MRPS15 RSAD1 FAM25A PIGH COX6B1 DPPA5 BLM SDHB EMC4 SMIM3 SEPSECS PNPO EED AHCYL1 CAD COA3 POLR1G CEP44
LGALS9B HNRNPA1 MRPL24 LYPD3 COXFA4 CSTF2 PDSS1 TCF25 CKS2 POGZ GFM1 VPS54 RNASEH2A EARS2 OGA TADA2A APEX2 ARMC10 COA7 PFAS RPIA KCNJ4 PRR7 MRPL51 MRPL15
CHTOP SUPT20H TUBE1 ARF6 SRM ATP5MC1 EFNA3 KNTC1 ESCO2 HNRNPR PSTK FARS2 UQCR11 PI4KB MRPS6 NCOR1 LRRC73 GDF1 DARS2 LARP1 RGP1 SCO1 LST1 ANKRD65 CCDC74A
NONO PPP4R3A GET1 INTS14 RTTN SEC62 IRS2 NDUFA2 SAMD4A HECTD3 TIPRL TSC22D2 MIOS SLC25A41 TEDC2 POT1 CAMLG PSMF1 CXCL2 CRAMP1 ZNF236 MDM4 MRPL14 PARN ATMIN
VOPP1 FANCM PARS2 PIGY NAMPT PBRM1 KCNJ9 COA6 TTC22 RICTOR COX10 RALA SLC25A5 EZH2 PDCD6IP AMY2A METTL17 CHRNG GOLGA6L6 RC3H1 TMEM278 SEPHS2 PLEKHN1 MRPL28 LIN54
NFE2L3 COX18 TOR2A MXRA7 UQCR10 MRPS2 MRPL42 XRCC4 RHOA MRPS31 GPI PLEKHM1 VEZT TRMT10C SCG5 GLMN POLQ KHDC4 MRPS35 VTI1B CDK2AP1 OLFML3 ARHGAP11A BMF LAMTOR4
LAPTM4B MRM2 LIG1 MRPL17 NUDT5 ID4 ZW10 TRIP12 RCC2 COMMD5 CENPX CYC1 THRAP3 PPM1G AGPAT1 MRPL1 NSMCE1 RNF181 MRPS17 COG6 BCS1L CEP43 PRKRIP1 HEXIM1 CORO6
COQ6 AP1M1 CTBP2 SEC31A RTRAF KIF18B CDC42SE1 DOLK SRD5A3
